Organism: Homo sapiens
Source: Harmonizome dataset GO Biological Process Annotations 2015
Set type: biological process

Genes (17):
ANG, BRCA2, CCNB1, CDC25B, DAZL, DMC1, EREG, FBXO5, FOXO3, INSL3, PABPC1L, PDE3A, PTK2B, REC8, RPS6KA2, RXFP2, TRIP13

Set: oocyte maturation
A developmental process, independent of morphogenetic (shape) change, that is required for an oocyte to attain its fully functional state. Oocyte maturation commences after reinitiation of meiosis commonly starting with germinal vesicle breakdown, and continues up to the second meiotic arrest prior to fertilization. (Gene Ontology, GO_0001556)
Link: http://amigo.geneontology.org/amigo/term/GO:0001556
